Organism: Homo sapiens
Source: Probes & Drugs

Targets (4):
- GLRA2 (glycine receptor alpha 2): cellular pActivity 4.52
- GLRA3 (glycine receptor alpha 3): cellular pActivity 4.52
- GLRB (glycine receptor beta): cellular pActivity 4.52
- GLRA1 (glycine receptor alpha 1): cellular pActivity 6.23

Compound: Gelsemine
